Organism: Homo sapiens
Source: Enrichr library BioPlex 2017
Set type: proteins that physically interact with the named protein or belong to its complex
Resource: http://bioplex.hms.harvard.edu/

Genes (36):
KTN1, SNTB1, EVI5, TRIM27, MTCL1, SNAP29, CEP135, OFD1, CLPX, TRIM7, BORCS6, CCSER2, PAFAH1B1, KIF20B, SNTB2, SHTN1, PRPF19, BCAS2, GRIPAP1, FBXW5, ANKRD26, DIXDC1, RPS6KA3, CCDC183, NUP54,
NAP1L5, ZNF445, TRIOBP, CCHCR1, CCSER1, SNTA1, SLC25A43, DISC1, UTRN, NDE1, CCDC18

Set: NDEL1
